Organism: Xenopus laevis
Source: Alliance of Genome Resources disease annotations
Evidence codes: IEA electronic annotation

Associated genes (1):
- fbxo38.L (F-box protein 38 L homeolog): implicated via orthology, IEA based on FBXO38 (Hsa)

Disease: autosomal dominant distal hereditary motor neuronopathy 6
A distal hereditary motor neuropathy that has material basis in heterozygous mutation in the FBXO38 gene on 5q32.
Identifier: DOID:0111210
Synonyms: DHMN2D; DISTAL HEREDITARY MOTOR NEURONOPATHY 2D; distal hereditary motor neuronopathy, Harding type IID; distal hereditary motor neuronopathy type 2D; distal hereditary motor neuropathy, Harding type IID; distal hereditary motor neuropathy type IID
Parent terms: is a autosomal dominant distal hereditary motor neuronopathy
